GO Biological Process Annotations 2025
Organism: Homo sapiens
Source: Harmonizome
curated annotations of genes with biological processes

somite specification: COBL, RIPPLY1
  The process in which individual somites establish identity during embryogenesis. (Gene Ontology, GO_0001757)
negative regulation of relaxation of muscle: DCANP1, GRK2, NEUROG1, PDE4B, PDE4D, TIFAB
  Any process that stops, prevents or reduces the frequency, rate or extent of relaxation of muscle. (Gene Ontology, GO_1901078)
positive regulation of growth rate: ARMC10, RFTN1
female pronucleus assembly: WEE2
  Assembly of the haploid nucleus of the unfertilized egg. (Gene Ontology, GO_0035038)
regulation of SREBP signaling pathway: AMFR, FBXW7, PAQR3, SPRING1, ZBTB7B
  Any process that modulates the frequency, rate or extent of the SREBP signaling pathway. (Gene Ontology, GO_2000638)
sebaceous gland development: GATA6, WNT10A
  The process whose specific outcome is the progression of the sebaceous gland over time, from its formation to the mature structure. (Gene Ontology, GO_0048733)
cleavage furrow ingression: ALKBH4
  Advancement of the cleavage furrow from the outside of the cell inward towards the center of the cell. The cleavage furrow acts as a 'purse string' which draws tight to separate daughter cells during cytokinesis and partition the cytoplasm between the two daughter cells. The furrow ingresses until a cytoplasmic bridge is formed. (Gene Ontology, GO_0036090)
thymus epithelium morphogenesis: AIRE
peptidyl-lysine N6-acetylation: NAT8
  The acetylation of the peptidyl-lysine of proteins to form the derivative peptidyl-N6-acetyl-L-lysine. (Gene Ontology, GO_0018003)
valyl-tRNA aminoacylation: VARS1, VARS2
  The process of coupling valine to valyl-tRNA, catalyzed by valyl-tRNA synthetase. In tRNA aminoacylation, the amino acid is first activated by linkage to AMP and then transferred to either the 2'- or the 3'-hydroxyl group of the 3'-adenosine residue of the tRNA. (Gene Ontology, GO_0006438)
L-cysteine catabolic process to hypotaurine: CSAD
protein deglycation: FN3K
chondrocyte hypertrophy: SOX9
  The growth of a chondrocyte, where growth contributes to the progression of the chondrocyte over time. (Gene Ontology, GO_0003415)
positive regulation of cholesterol storage: APOB, EHD1, LPL, MSR1, SCARB1, SREBF2
  Any process that increases the rate or extent of cholesterol storage. Cholesterol storage is the accumulation and maintenance in cells or tissues of cholesterol, cholest-5-en-3 beta-ol, the principal sterol of vertebrates and the precursor of many steroids, including bile acids and steroid hormones. (Gene Ontology, GO_0010886)
positive regulation of androgen secretion: NKX3-1
  Any process that activates or increases the frequency, rate or extent of androgen secretion. (Gene Ontology, GO_2000836)
dendrite extension: AUTS2, CDKL3, LLPH, SH3GL2, SLC9A7, TMEM108
  Long distance growth of a single dendrite involved in cellular development. (Gene Ontology, GO_0097484)
branched-chain amino acid biosynthetic process: BCAT1, BCAT2, HACL2
  The chemical reactions and pathways resulting in the formation of amino acids containing a branched carbon skeleton, comprising isoleucine, leucine and valine. (Gene Ontology, GO_0009082)
nucleoside diphosphate biosynthetic process: AK4
  The chemical reactions and pathways resulting in the formation of a nucleoside diphosphate, a compound consisting of a nucleobase linked to a deoxyribose or ribose sugar esterified with diphosphate on the sugar. (Gene Ontology, GO_0009133)
negative regulation of neutrophil differentiation: INPP5D
cytidine deamination: APOBEC3C, APOBEC3G, CDA, CDADC1, DCTD
  The removal of amino group in the presence of water. (Gene Ontology, GO_0009972)
endothelial cell morphogenesis: AMOTL2, CDH5, CNKSR3, COL18A1, SLTM, STC1
  The change in form (cell shape and size) that occurs during the differentiation of an endothelial cell. (Gene Ontology, GO_0001886)
regulation of bleb assembly: ANLN, P2RX7
anterior mesonephric tubule development: OSR1
cellular response to carbohydrate stimulus: MAPK13, ZFP36L1
  Any process that results in a change in state or activity of a cell (in terms of movement, secretion, enzyme production, gene expression, etc.) as a result of a carbohydrate stimulus. (Gene Ontology, GO_0071322)
regulation of spindle checkpoint: ZWINT
  Any process that modulates the rate, frequency, or extent of the spindle checkpoint, a cell cycle checkpoint that delays the metaphase/anaphase transition until the spindle is correctly assembled and oriented, and chromosomes are attached to the spindle. (Gene Ontology, GO_0090231)
response to testosterone: AREG, CXXC1, MSN, NCOA4, NKX3-1, ROCK2
  Any process that results in a change in state or activity of a cell or an organism (in terms of movement, secretion, enzyme production, gene expression, etc.) as a result of a testosterone stimulus. (Gene Ontology, GO_0033574)
RNA import into nucleus: KPNB1, RAN, SNUPN, TPR
  The import of RNA from the cytoplasm to the nucleus. (Gene Ontology, GO_0006404)
intramembranous ossification: GIT1
  Direct ossification that occurs within mesenchyme or an accumulation of relatively unspecialized cells. (Gene Ontology, GO_0001957)
protein octanoylation: MBOAT4
  The modification of a protein amino acid by formation of an ester or amide with octanoic acid. (Gene Ontology, GO_0018190)
hypoxanthine salvage: ADA, HPRT1
  Any process that generates hypoxanthine, 6-hydroxy purine, from derivatives of it without de novo synthesis. (Gene Ontology, GO_0043103)
